Organism: Homo sapiens
Source: DisGeNET, curated associations
Class: Disease or Syndrome

Associated genes (5):
- AANAT (aralkylamine N-acetyltransferase): score 0.31; CTD; 1 papers
- CRY1 (cryptochrome circadian regulator 1): score 0.30; CTD; 0 papers
- NFIL3 (nuclear factor, interleukin 3 regulated): score 0.30; CTD; 1 papers
- RORC (RAR related orphan receptor C): score 0.30; CTD; 1 papers
- BHLHE40 (basic helix-loop-helix family member e40): score 0.30; CTD; 1 papers

Disease: Delayed Sleep Phase Syndrome
UMLS: C0393770
